# Trigeminal Nerve Injuries

Organism: Homo sapiens
Source: Rat Genome Database disease ontology annotations
Evidence codes: ISO sequence orthology

Traumatic injuries to the TRIGEMINAL NERVE. It may result in extreme pain, abnormal sensation in the areas the nerve innervates on face, jaw, gums and tongue and can cause difficulties with speech and chewing. It is sometimes associated with various dental treatments.

Genes annotated directly (1):
- TP53 (tumor protein p53): ISO PMID:22977862

Identifier: DOID:9006864
Synonyms: Cranial Nerve V Injury; Fifth Cranial Nerve Injuries; Fifth Cranial Nerve Injury; Fifth Nerve Trauma; Fifth-Nerve Traumas; Traumatic Fifth-Nerve Palsies
Parent terms: is a trigeminal nerve disease; is a Cranial Nerve Injuries
